Organism: Homo sapiens
Source: UniBind robust binding sites (part 4 of 4)
Method: ChIP-seq peaks with a well-placed motif match, within 1000 bases of a transcription start site; from most of the collection's experiments

Genes with a site, most supported first, continued:
MAP1B ENSG00000285804 MRPS27 PTCD2 FCHO2 ENSG00000272081 FOXD1 ENSG00000251604 BTF3 ENSG00000272525 ARHGEF28 HEXB FAM169A ENSG00000271714 GCNT4 ANKRD31 CERT1 POLK ENSG00000248127 IQGAP2 F2R ENSG00000225407 F2RL1 ENSG00000289924 ZBED3
ZBED3-AS1 PDE8B WDR41 AC108482.2 SCAMP1 SCAMP1-AS1 LHFPL2 ARSB JMY HOMER1 TENT2 ZFYVE16 ENSG00000289317 FAM151B FAM151B-DT ANKRD34B RASGRF2 ENSG00000251450 ZCCHC9 CKMT2-AS1 SSBP2 AC026726.1 ATG10 EDIL3 EDIL3-DT
RASA1 TMEM161B TMEM161B-DT MEF2C-AS1 CETN3 CETN3-AS1 LYSMD3 AC123595.1 AC123595.2 ARRDC3-AS1 SLF1 KIAA0825 MCTP1 ARSK SKIC3 RHOBTB3 ELL2 AC104123.1 PCSK1 CAST AC009126.1 RGMB RGMB-AS1 FAM174A FAM174A-DT
SLCO4C1 PAM FER PJA2 MAN2A1 SLC25A46 TSLP CAMK4 STARD4 STARD4-AS1 EPB41L4A EPB41L4A-DT APC REEP5 MCC KCNN2 TRIM36 FEM1C TICAM2 ENSG00000249249 TMED7 TMED7-TICAM2 CDO1 ATG12 AP3S1
COMMD10 ENSG00000271918 SEMA6A SEMA6A-AS2 DTWD2 TNFAIP8 PRR16 LOX SNCAIP ENSG00000272139 SNX24 PPIC ENSG00000249996 PRDM6 PRDM6-AS1 CEP120 ALDH7A1 LMNB1 LMNB1-DT C5orf63 ENSG00000279446 MEGF10 MEGF10-DT SLC12A2 SLC12A2-DT
SLC27A6 ISOC1 HINT1 CDC42SE2 FNIP1 ENSG00000273217 ENSG00000279584 P4HA2 SLC22A4 SLC22A5 MIR3936HG ENSG00000197536 ENSG00000283782 IRF1 KIF3A CCNI2 SEPTIN8 SHROOM1 GDF9 UQCRQ AFF4 AFF4-DT ZCCHC10 ENSG00000287054 FSTL4
VDAC1 AC008608.2 TCF7 PPP2CA MIR3661 ENSG00000270177 ENSG00000272772 LINC01843 JADE2 CAMLG C5orf24 TXNDC15 PCBD2 ENSG00000279799 MACROH2A1 AC026691.1 NEUROG1 SLC25A48 ENSG00000164616 SMAD5 ENSG00000275646 SMIM32 SPOCK1 HNRNPA0 FAM13B
ENSG00000246323 ENSG00000120709 CDC25C KDM3B REEP2 ENSG00000289267 ETF1 ENSG00000289155 HSPA9 CTNNA1 CTNNA1-AS1 SIL1 UBE2D2 CXXC5 CXXC5-AS1 AC008667.1 PSD2 NRG2 PURA LOC124900193 CYSTM1 HBEGF ANKHD1 ANKHD1-DT ANKHD1-EIF4EBP3
APBB3 SLC35A4 MIR6831 WDR55 DIAPH1 ENSG00000228737 RELL2 HDAC3 ARAP3 ENSG00000289478 PCDH1 ENSG00000287726 SPRY4 LINC01844 ARHGAP26 NR3C1 KCTD16 PRELID2 SH3RF2 GRXCR2 PPP2R2B DPYSL3 SPINK9 ABLIM3 AFAP1L1
PCYOX1L ENSG00000253618 ARHGEF37 PPARGC1B HMGXB3 TIGD6 CSF1R ENSG00000254333 SYNPO SYNPO-AS2 SMIM3 TNIP1 ENSG00000289970 ANXA6 AC008641.1 CCDC69 GALNT10 SAP30L SAP30L-AS1 HAND1 LARP1 GEMIN5 CYFIP2 ENSG00000253653 NIPAL4
ENSG00000285868 ADAM19 CLINT1 RNF145 AC134043.2 IL12B ENSG00000249738 ADRA1B PWWP2A CCNJL SLU7 CCNG1 ENSG00000254186 MAT2B WWC1 PANK3 SLIT3 KCNIP1 TLX3 ENSG00000275038 NPM1 MIR3912 FGF18 STK10 UBTD2
NEURL1B LOC105377730 ENSG00000289170 RPL26L1 RPL26L1-AS1 ATP6V0E1 CREBRF BNIP1 ENSG00000253172 STC2 BOD1 CPEB4 LINC01411 ENSG00000251670 MIR4634 CPLX2 ARL10 CLTB RNF44 SNCB EIF4E1B UNC5A UIMC1 FGFR4 NSD1
RAB24 PRELID1 MXD3 GRK6 PRR7 DBN1 PDLIM7 DOK3 DDX41 FAM193B ENSG00000272459 B4GALT7 N4BP3 PHYKPL COL23A1 RUFY1 HNRNPH1 ENSG00000250999 CANX MAML1 TBC1D9B RNF130 MAPK9 MAPK9-DT GFPT2
FLT4 MGAT1 ZFP62 ENSG00000250900 TRIM7 AC008443.4 TRIM41 MIR4638 ENSG00000233937 TRIM52 ENSG00000248275 IRF4 EXOC2 ENSG00000271727 FOXQ1 FOXC1 GMDS GMDS-DT SERPINB1 NQO2 NQO2-AS1 TUBB2A TUBB2B ENSG00000288840 SLC22A23
ECI2 ECI2-DT AL136309.4 FARS2 LYRM4 NRN1 RREB1 AL139095.5 RIOK1 CAGE1 DSP-AS1 SNRNP48 BMP6 TXNDC5 BLOC1S5 BLOC1S5-TXNDC5 TFAP2A-AS2 TFAP2A SYCP2L ELOVL2 ELOVL2-AS1 SMIM13 HIVEP1 PHACTR1 GFOD1
SIRT5 RANBP9 RNF182 ENSG00000285639 AL353152.2 JARID2 ENSG00000271888 DTNBP1 MYLIP CAP2 NUP153 ENSG00000272269 KIF13A TPMT KDM1B ENSG00000289097 LNC-LBCS MBOAT1 ENSG00000227803 E2F3 DCDC2 KAAG1 ALDH5A1 KIAA0319 CARMIL1
LINC02980 H3C7 BTN2A1 ZNF322 ZNF391 ZNF184 AL021918.5 ZKSCAN8 ZKSCAN3 ZSCAN12 GABBR1 HLA-F ENSG00000225864 HLA-A ENSG00000227766 TRIM26 RPP21 ENSG00000288805 GNL1 ATAT1 C6orf136 PPP1R18 TUBB FLOT1 ENSG00000272273
VARS2 TCF19 CCHCR1 HCG27 AL662844.4 HLA-C ENSG00000288813 MICA MICB PRRC2A ENSG00000289375 APOM BAG6 C6orf47 CSNK2B GPANK1 ENSG00000263020 LY6G6D DDAH2 VARS1 LSM2 NEU1 SLC44A4 EHMT2-AS1 ZBTB12
CFB SKIC2 NELFE WHR1 DXO TNXB PPT2 PPT2-EGFL8 LOC100507547 ENSG00000285085 EGFL8 AGPAT1 AGER PBX2 GPSM3 TAP1 PSMB9 LINC03219 ENSG00000289559 RPL32P1 HLA-DPA1 SLC39A7 RNY4P10 RXRB HSD17B8
HCG25 ENSG00000289975 B3GALT4 RGL2 ENSG00000289100 TAPBP DAXX PHF1 ZBTB9 ENSG00000274259 ITPR3 IP6K3 LEMD2 GRM4 HMGA1 ENSG00000288879 RPS10 RPS10-NUDT3 PACSIN1 ILRUN ILRUN-AS1 BLTP3A ZNF76 FKBP5 CLPSL2
SRPK1 MAPK14 MAPK13 BRPF3 ENSG00000246982 STK38 CDKN1A DINOL GPR166P PPIL1 MTCH1 PIM1 RNF8 ZFAND3 ZFAND3-DT SAYSD1 KCNK5 MOCS1 TUBBP9 LRFN2 FOXP4 FOXP4-AS1 MIR4641 TFEB ENSG00000124593
FRS3 PRICKLE4 TOMM6 BYSL MED20 ENSG00000288721 CCND3 C6orf132 UBR2 TBCC BICRAL CNPY3 ENSG00000287825 PEX6 PPP2R5D PPP2R5D-DT RRP36 CUL7 PTK7 CRIP3 ZNF318 ENSG00000287055 ABCC10 DLK2 MAD2L1BP
GTPBP2 VEGFA SCIRT TMEM63B MRPL14 HSP90AB1 SLC35B2 NFKBIE TMEM151B DRC5 CDC5L SUPT3H CLIC5 ENPP4 AL035701.1 ENPP5 RCAN2 RCAN2-DT PLA2G7 CD2AP ENSG00000270761 C6orf141 EFHC1 PAQR8 TRAM2
TRAM2-AS1 CILK1 FBXO9 LOC128031835 ELOVL5 GCLC LRRC1 SACK1B DST ENSG00000231441 BEND6 BAG2 ENSG00000226803 RAB23 PTP4A1 AL135905.1 LOC128125822 ADGRB3 ENSG00000230910 COL19A1 LMBRD1 SDHAF4 SMAP1 OGFRL1 RIMS1
KCNQ5 ENSG00000285844 ENSG00000290002 EEF1A1 ENSG00000229862 COL12A1 HTR1B IRAK1BP1 PHIP AL356776.2 HMGN3 HMGN3-AS1 SH3BGRL2 ELOVL4 LOC124901351 TTK TENT5A IBTK TPBG ENSG00000286875 UBE3D DOP1A PGM3 RWDD2A ME1
PRSS35 SNAP91 RIPPLY2 AL139232.1 MRAP2 TBX18 SNX14 SNHG5 HTR1E SLC35A1 AKIRIN2 CNR1 PNRC1 SRSF12 PM20D2 PM20D2-AS1 UBE2J1 RRAGD ANKRD6 LYRM2 MDN1 CASP8AP2 MAP3K7 EPHA7 ENSG00000287683
UFL1 ENSG00000233797 GPR63 KLHL32 MMS22L MIR2113HG POU3F2 FBXL4 USP45 SIM1 GRIK2 HACE1 ENSG00000271099 POPDC1 POPDC1-AS1 CRYBG1 CD24 MTRES1 BEND3 SEC63 ENSG00000272476 OSTM1 NR2E1 SNX3 ENSG00000286562
FOXO3 SESN1 CEP57L1 CD164 AL359711.2 SMPD2 PPIL6 MICAL1 ZBTB24 ZBTB24-DT GPR6 WASF1 CDC40 CDK19 AMD1 SLC16A10 SLC60A2 SLC60A2-DT FYN FYN-DT LAMA4 ENSG00000289198 NT5DC1 LOC124901385 DSE
RFX6 VGLL2 DCBLD1 GOPC NUS1 ENSG00000289372 ASF1A FAM184A MAN1A1 AL078600.1 TBC1D32 GJA1 HSF2 PKIB SMPDL3A CLVS2 AL591428.1 RNF217 RNF217-AS1 HEY2 HEY2-AS1 NCOA7 HINT3 RSPO3 ECHDC1
MTCL3 ENSG00000255330 PTPRK ENSG00000289190 L3MBTL3 TMEM200A EPB41L2 MOXD1 SLC18B1 TARID TBPL1 LOC128092253 SGK1 AHI1 AHI1-DT PDE7B-AS1 MAP7 MAP7-AS1 SLC35D3 IL20RA IFNGR1 TNFAIP3 ENSG00000237499 PERP ARFGEF3
HEBP2 ENSG00000215878 LOC124900217 CCDC28A CCDC28A-AS1 REPS1 ABRACL HECA CITED2 ADGRG6 HIVEP2 ENSG00000232618 AIG1 ENSG00000229017 FUCA2 PHACTR2 LTV1 PLAGL1 STX11 UTRN EPM2A AL023806.1 FBXO30 EPM2A-DT RAB32
STXBP5 STXBP5-AS1 SASH1 UST TAB2 GINM1 PCMT1 RAET1G RAET1K PPP1R14C PLEKHG1 AL450344.3 MTHFD1L AKAP12 ZBTB2 ESR1 SYNE1 FBXO5 RGS17 CNKSR3 LOC101928868 ENSG00000288520 SCAF8 TIAM2 TFB1M
ARID1B LOC115308161 TMEM242 ENSG00000271040 ZDHHC14 AL117344.2 SNX9 SYNJ2 SERAC1 GTF2H5 TMEM181 DYNLT1 EZR LINC02901 FNDC1 FNDC1-AS1 SOD2 WTAP IGF2R SLC22A3 MAP3K4 MAP3K4-AS1 AGPAT4 PACRG PRKN
QKI ENSG00000270419 ENSG00000112541 LINC00602 TBXT LNCDAT SFT2D1 LOC100289495 MPC1 ENSG00000261420 RPS6KA2 RNASET2 ENSG00000249141 CEP43 Z94721.1 MIR3939 ENSG00000272980 Z94721.3 AFDN LINC01558 SMOC2 WDR27 C6orf120 ENSG00000285733 LINC00574
FAM120B DLL1 AC093627.3 LOC105375118 PDGFA SUN1 ADAP1 CYP2W1 AC073957.1 GPER1 CHLSN ZFAND2A ZFAND2A-DT AC073094.1 MICALL2 ENSG00000225981 AC102953.2 INTS1 MAFK TMEM184A ELFN1 ENSG00000205971 ELFN1-AS1 MAD1L1 NUDT1
MRM2 ENSG00000286192 EIF3B CHST12 LFNG MIR4648 BRAT1 TTYH3 SDK1 SDK1-AS1 AC072054.1 RADIL RNF216P1 WIPI2 SLC29A4 TNRC18 AC092171.4 MIR589 ACTB AC006483.2 RNF216 ENSG00000235944 ENSG00000291099 CCZ1 AIMP2
PMS2 EIF2AK1 KDELR2 DAGLB GRID2IP ZNF853 ZNF316 ENSG00000290835 MIOS ENSG00000272894 RPA3 UMAD1 ENSG00000283549 ICA1 ENSG00000229970 ENSG00000244239 COXFA4 AC007029.1 VWDE SCIN LOC107986768 ETV1 CRPPA ANKMY2 BZW2
TSPAN13 AHR LOC101927609 ENSG00000283321 SNX13 ENSG00000279048 HDAC9 ITGB8 ITGB8-AS1 SP4 ENSG00000290069 CDCA7L IL6 IL6-AS1 SNHG26 HYCC1 ENSG00000289109 CCDC126 NPY PALS2 GSDME ENSG00000288962 NFE2L3 CBX3 HNRNPA2B1
SNX10 LINC02981 HOXA1 HOTAIRM1 ENSG00000276528 HOXA4 HOXA3 ENSG00000272801 ENSG00000273433 HOXA7 HOXA10-AS MIR196B HOXA11 HOXA11-AS ENSG00000273961 ENSG00000276496 ENSG00000278334 HOXA13 ENSG00000243766 ENSG00000276609 TAX1BP1 TAX1BP1-AS1 JAZF1 ENSG00000234336 PRR15
ENSG00000223813 SCRN1 ENSG00000227014 PLEKHA8 ZNRF2 CRHR2 MINDY4 AQP1 AVL9 LSM5 KBTBD2 FKBP9 BMPER DPY19L1 DPY19L2P1 SEPTIN7 SEPTIN7-DT MATCAP2 ANLN ELMO1 SFRP4 EPDR1 STARD3NL ENSG00000231916 RALA
AC004837.4 ENSG00000188185 CDK13 MPLKIP SUGCT GLI3 ENSG00000290065 C7orf25 HECW1 AC005537.1 UBE2D4 DBNL ENSG00000288746 AC017116.1 POLM AEBP1 POLD2 CAMK2B OGDH ZMIZ2 PPIA PURB AC004854.2 MYO1G ADCY1
SEPTIN7P2 ENSG00000291208 LINC03211 TNS3 HUS1 C7orf57 UPP1 FIGNL1 ENSG00000290114 GRB10 COBL ENSG00000218586 EGFR SUMF2 LOC650226 AC073210.3 ENSG00000239985 CCT6A3P ENSG00000289108 ENSG00000282381 ENSG00000226767 ENSG00000272693 LINC03006 GUSB ASL
KCTD7 ENSG00000284461 LOC100996437 ENSG00000289015 RABGEF1 AC027644.3 ENSG00000291153 PMS2P4 AUTS2 CT66 GTF2IP4 SPDYE10 BCL7B TBL2 VPS37D BUD23 DNAJC30 STX1A ABHD11 CLDN3 ELN ELN-AS1 LIMK1 EIF4H RFC2
CLIP2 ENSG00000287815 GTF2IRD1 GTF2I CASTOR2 PMS2P3 HIP1 POR MIR4651 TMEM120A SRRM3 HSPB1 ENSG00000289059 YWHAG UPK3B CCDC146 ENSG00000214439 ENSG00000291121 GSAP ENSG00000273341 PTPN12 RSBN1L APTR GNAI1 CACNA2D1
SEMA3D DMTF1 DMTF1-AS1 RUNDC3B DBF4 SLC25A40 ADAM22 ZNF804B DPY19L2P4 STEAP1 STEAP2 STEAP2-AS1 CFAP69 ENSG00000289836 CDK14 AC002456.1 FZD1 MTERF1 LOC112267986 CYP51A1 CYP51A1-AS1 LRRD1 GATAD1 TMBIM7P CDK6
TFPI2 ENSG00000234695 CASD1 PON2 DYNC1I1 DLX6 DLX5 TECPR1 BRI3 BAIAP2L1 TMEM130 TRRAP ARPC1A ENSG00000284292 LOC105375421 ARPC1B PTCD1 CPSF4 ZNF789 ZNF394 ZKSCAN5 ZNF655 ENSG00000272647 TRIM4 AZGP1P1
ZNF3 MCM7 AP4M1 TAF6 CNPY4 MBLAC1 AC073842.2 LAMTOR4 ENSG00000288976 TRAPPC14 STAG3 GPC2 PMS2P1 ENSG00000272752 ENSG00000290682 PILRA ZCWPW1 MEPCE TSC22D4 NYAP1 AC092849.3 LRCH4 FBXO24 PCOLCE-AS1 MOSPD3
ACTL6B EPHB4 SLC12A9 SLC12A9-AS1 TRIP6 MIR6875 ACHE TRIM56 SERPINE1 AP1S1 MIR4653 PLOD3 ZNHIT1 CLDN15 FIS1 AZGP1P2 ENSG00000232445 MYL10 CUX1 SH2B2 PRKRIP1 ENSG00000290830 ORAI2 ALKBH4 LRWD1
MIR5090 POLR2J3-UPK3BL2 POLR2J3 FBXL13 ARMC10 NAPEPLD DPY19L2P2 PMPCB RELN LHFPL3 ENSG00000228393 PUS7 RINT1 ATXN7L1 SYPL1 CCDC71L PRKAR2B HBP1 BCAP29 AC004839.2 CBLL1 CBLL1-AS1 LAMB1 DNAJB9 THAP5
IMMP2L DOCK4 ZNF277 TMEM168 SAMTOR GPR85 FOXP2 MIR3666 CAV2 CAV2-DT CAV1 MET ENSG00000004866 ST7-OT4 ST7-AS1 ENSG00000273571 ENSG00000273596 ENSG00000277583 ENSG00000288635 CTTNBP2 FAM3C AASS ENSG00000234418 FEZF1-AS1 CADPS2
WASL WASL-DT TMEM229A AC006148.1 GPR37 GRM8 ZNF800 GCC1 SND1 ENSG00000240790 ENSG00000292309 MIR129-1 PRRT4 IMPDH1 HILPDA HILPDA-AS1 ENSG00000273184 ENSG00000273270 CCDC136 TNPO3 TPI1P2 TSPAN33 SMO STRIP2 SMKR1
NRF1 AC078846.1 MIR96 MIR183 LOC105375501 ENSG00000290319 UBE2H ENSG00000244036 CEP41 COPG2 AC234644.2 KLF14 LINC-PINT PODXL LOC101928782 PLXNA4 EXOC4 SLC35B4 AKR1B1 AGBL3 CYREN AC083862.3 STMP1 ZC3HAV1 UBN2
FMC1 FMC1-LUC7L2 KLRG2 TBXAS1 HIPK2 PARP12 KDM7A KDM7A-DT SLC37A3 MKRN1 DENND2A ENSG00000285904 NDUFB2 NDUFB2-AS1 BRAF MRPS33 AGK AGK-DT DENND11 SSBP1 WEE2-AS1 EPHB6 GSTK1 CASP2 ENSG00000231840
FAM131B ZYX FAM131B-AS2 TPK1 CNTNAP2 CUL1 AC005229.4 EZH2 RNY3 PDIA4 ZNF786 ZNF398 ZNF425 RN7SL521P ZNF212 ZNF783 ZNF777 ZNF746 KRABD3 ZNF467 ZNF862 ATP6V0E2 ATP6V0E2-AS1 AC092666.1 ACTR3C
LRRC61 ENSG00000188707 REPIN1 ZNF775 LOC728743 KCNH2 NOS3 SLC4A2 AGAP3 SMARCD3 AC005486.1 NUB1 WDR86 MIR3907 PRKAG2 ENSG00000290095 ENSG00000239911 GALNT11 Metazoa_SRP KMT2C FABP5P3 XRCC2 LOC101929998 AC099552.5 INSIG1
INSIG1-DT EN2 EN2-DT CNPY1 AC008060.2 MNX1 ENSG00000243479 UBE3C DNAJB6 DYNC2I1 TDRP DLGAP2 LOC401442 ARHGEF10 MCPH1 MCPH1-DT AGPAT5 ENSG00000249898 ENSG00000284620 FAM86B3P PRAG1 MFHAS1 PPP1R3B ENSG00000248538 TNKS
MSRA ENSG00000260093 AC034111.2 C8orf74 SOX7 SOX7-AS1 ENSG00000253695 PINX1 XKR6 MTMR9 AF131216.4 FAM167A ENSG00000269954 GATA4 NEIL2 FDFT1 AC069185.1 CTSB ENSG00000284610 ENSG00000290829 FAM86B1 AC145124.1 LONRF1 TRMT9B DLC1
FGF20 MICU3 ENSG00000289225 ZDHHC2 VPS37A CNOT7 MTMR7 PDGFRL PCM1 ASAH1 ENSG00000245281 PSD3 SH2D4A CSGALNACT1 INTS10 LPL ATP6V1B2 XPO7 FHIP2B NUDT18 HR HRURF LGI3 BMP1 POLR3D
MIR320A SLC39A14 SORBS3 AC037459.3 PDLIM2 ENSG00000248235 C8orf58 CCAR2 LOC105379321 RHOBTB2 TNFRSF10B TNFRSF10B-AS1 CHILL1 TNFRSF10D CHMP7 R3HCC1 ENTPD4 SLC25A37 AC107373.3 EBF2 BNIP3L SDAD1P1 DPYSL2 PNMA2 CLU
SCARA3 PBK LOC100130612 EXTL3 EXTL3-AS1 INTS9 HMBOX1 KIF13B DUSP4 SARAF AC044849.1 LEPROTL1 ENSG00000289334 RBPMS RBPMS-AS1 GSR TEX15 WRN PURG POFUT3 MAK16 RNF122 AC124067.1 LINC01605 PLPBP
BRF2 RAB11FIP1 EIF4EBP1 ASH2L BAG4 LSM1 PLPP5 NSD3 AC087623.2 LETM2 FGFR1 TACC1 PLEKHA2 NKX6-3 ENSG00000289921 ANK1 ENSG00000289514 KAT6A AP3M2 AC103724.3 IKBKB IKBKB-DT VDAC3 SLC20A2 SMIM19
RNF170 HOOK3 MIR4469 FNTA POMK HGSNAT ENSG00000254348 SPIDR MCM4 PRKDC PCMTD1 ENSG00000228801 ALKAL1 RGS20 TCEA1 LYPLA1 TGS1 TMEM68 RPS20 SNORD54 ENSG00000253603 SDCBP NSMAF TOX-DT TOX
CA8 AC022182.1 ASPH MIR4470 NKAIN3 ENSG00000285971 PDE7A ENSG00000272192 DNAJC5B AC084082.1 RRS1 RRS1-DT MYBL1 SGK3 ENSG00000245910 TCF24 PPP1R42 CSPP1 COPS5 ARFGEF1 ARFGEF1-DT C8orf34 C8orf34-AS1 SLCO5A1 SLCO5A1-AS1
TRAM1 LACTB2-AS1 LACTB2 XKR9 ENSG00000285579 EYA1 MSC MSC-AS1 TRPA1 KCNB2 TERF1 RDH10 RPL7 RDH10-AS1 STAU2 UBE2W ENSG00000258677 ENSG00000286113 CRISPLD1 HNF4G PKIA IL7 ENSG00000285744 HEY1 LINC01607
MRPS28 TPD52 ZNF704 AC012533.1 CHMP4C SNX16 LINC02235 LRRCC1 E2F5 AC011773.1 ENSG00000260493 CA13 ENSG00000258256 CA2 ENSG00000253549 CPNE3 RMDN1 RIPK2 PARAIL NBN TMEM64 LOC124906712 C8orf88 CIBAR1 CIBAR1-DT
PDP1 MIR378D2HG MIR378D2 VIRMA VIRMA-DT ESRP1 DPY19L4 NDUFAF6 CCNE2 TP53INP1 PLEKHF2 CFAP418 CFAP418-AS1 MTERF3 PTDSS1 CPQ MTDH AP002982.2 LAPTM4B MATN2 ERICH5 POP1 RIDA NIPAL2 STK3
SPAG1 RNF19A PABPC1 YWHAZ ENSG00000253395 NCALD UBR5 KLF10 LOC101927245 AZIN1 ENSG00000289653 ENSG00000253477 RIMS2 LRP12 ZFPM2 ENSG00000251003 OXR1 ENSG00000253582 RSPO2 TMEM74 EBAG9 EBAG9UORF SYBU ENSG00000248050 AARD
MED30 EXT1 TNFRSF11B MAL2 CCN3 DSCC1 COL14A1 SNTB1 HAS2-AS1 HAS2 ZHX2 ENSG00000272384 DERL1 NTAQ1 ATAD2 FBXO32 FAM91A1 TMEM65 RNF139 RNF139-DT MTSS1 ZNF572 SQLE SQLE-DT MYC
LOC124902026 ASAP1 ST3GAL1 ENSG00000261220 ENSG00000289050 ZFAT KHDRBS3 AC040914.1 AGO2 ENSG00000280303 PTK2 SLC45A4 GPR20 PTP4A3 TSNARE1 ARC ENSG00000289411 JRK LYPD2 LYNX1 LYNX1-SLURP2 LY6E ENSG00000247317 ZFP41 ENSG00000264668
GLI4 ZNF696 ENSG00000272172 MAFA ZC3H3 RN7SKP175 AC067930.8 MROH6 ENSG00000255050 NAPRT ENSG00000279605 EEF1D GFUS ZNF623 IQANK1 SCRIB PUF60 ENSG00000287222 NRBP2 EPPK1 PARP10 GRINA MIR6846 GPAA1 CYC1
SHARPIN MAF1 HGH1 SCX HSF1 BOP1 DGAT1 FBXL6 SLC52A2 MIR6849 MIR1234 CPSF1 AC233992.3 TONSL ZFTRAF1 AC084125.1 SLC33A2 RECQL4 LRRC14 LRRC24 ARHGAP39 ZNF251 ZNF34 ZNF517 ZNF7
COMMD5 ZNF250 ZNF252P-AS1 ZNF252P KANK1 LOC124902108 DMRT3 SMARCA2 VLDLR VLDLR-AS1 PLPP6 AK3 AL353151.2 RCL1 JAK2 ERMP1 BRD10 MIR4665 UHRF2 GLDC MAHAC LINC02851 KDM4C PTPRD-AS1 MPDZ
AL162386.2 ENSG00000288876 NFIB TTC39B CCDC171 CNTLN DENND4C ACER2 AL391834.3 SLC24A2 AL158077.2 MLLT3 MIR31HG CDKN2A CDKN2B-AS1 AL449423.1 DMRTA1 ELAVL2 ACO1 TZMP1 SMU1 AQP3 SUGT1P1 ANKRD18B PTENP1
PTENP1-AS UBE2R2 UBE2R2-AS1 UBAP2 RN7SKP114 ENSG00000288949 UBAP1 MYORG ENHO CNTFR GALT ENSG00000258728 PHF24 VCP PIGO PIGO-AS1 ATOSB RUSC2 TPM2 CREB3 TLN1 MIR6853 GBA2 RGP1 AL133410.2
TMEM8B HINT2 FAM221B ENSG00000285645 GLIPR2 CLTA GNE RNF38 AL512604.3 EBLN3P ZCCHC7 LOC105376034 GRHPR ZBTB5 POLR1E DCAF10 SLC25A51 SHB ENSG00000255872 ENSG00000180071 ENSG00000204860 CNTNAP3 FRG1HP LOC107984035 RNA5SP283
LINC01410 AL512625.3 ENSG00000232815 ENSG00000276386 PIP5K1B PABIR1 PTAR1 MAMDC2 TRPM3 ZFAND5 ENSG00000288865 RORB TRPM6 C9orf40 ENSG00000203321 CARNMT1 NMRK1 OSTF1 RFK GCNT1 VPS13A VPS13A-AS1 CEP78 ENSG00000289440 PSAT1
RASEF AL499602.1 FRMD3 GKAP1 LOC124900638 NTRK2 AGTPBP1 AL353743.2 KIF27P2 ISCA1 TUT7 GAS1 DAPK1 CDK20 NXNL2 CKS2 SECISBP2 SEMA4D SYK ENSG00000289123 NFIL3 BICD2 ANKRD19P LOC101929748 ENSG00000288271
FGD3 CARD19 LOC101927993 NINJ1 WNK2 ENSG00000289031 PHF2 MIRLET7A1HG ZNF169 LINC02603 SLC71A2 ENSG00000158169 PTCH1 ERCC6L2-AS1 ERCC6L2 ZNF367 AL133477.2 HABP4 CDC14B PRXL2C SLC71A3P CTSV AL590705.1 ENSG00000254483 SUGT1P4-STRA6LP
TDRD7 AL512590.3 TSTD2 NCBP1 ANP32B NANS TRIM14 TBC1D2 GABBR2 TGFBR1 SEC61B ALG2 AL359710.1 ERP44 INVS TEX10 TMEFF1 PLPPR1 ZNF189 MRPL50 PGAP4 NIPSNAP3B SLC44A1 KLF4 ELP1
ABITRAM CTNNAL1 TMEM245 EPB41L4B PALM2AKAP2 TXN LPAR1 ECPAS GNG10 UGCG SUSD1 PTBP3 HSDL2 INIP SNX30 SNX30-DT FKBP15 SLC31A1 PRPF4 CDC26 ALAD POLE3 C9orf43 RGS3 ZNF618
COL27A1 AL138895.1 TMEM268 TNC TRIM32 ASTN2 CDK5RAP2 MEGF9 FBXW2 B3GALT9 PHF19 TRAF1 GSN STOM LOC102723324 DAB2IP TTLL11 PDCL RC3H2 ZBTB26 RABGAP1 ENSG00000286718 STRBP DENND1A LHX2-AS1
NR6A1 ENSG00000236643 WDR38 PPP6C RABEPK HSPA5 HSPA5-DT GAPVD1 ENSG00000229582 PBX3 ZBTB34 RALGPS1 SLC2A8 SH2D3C AL162586.2 CDK9 MIR3960 MIR2861 FPGS AK1 ST6GALNAC6 ST6GALNAC6-1 ST6GALNAC4 PIP5KL1 EEIG1
AL360268.2 SLC25A25 PTGES2 PTGES2-DT CIZ1 DNM1 GOLGA2 SWI5 SLC27A4 CERCAM ODF2 GLE1 SPTAN1 LOC101929270 SET PKN3 ZDHHC12 ENSG00000223478 ZER1 TBC1D13 SPOUT1 LRRC8A KYAT1 PHYHD1 NUP188
DOLK SH3GLB2 DOLPP1 AL592211.2 PTPA ENSG00000204055 LINC01503 LOC124900275 NTMT1 C9orf50 ENSG00000234789 PRRX2 TOR1B TOR1A C9orf78 USP20 ENSG00000288956 FNBP1 NCS1 RN7SL665P ASS1 FUBP3 PRDM12 ABL1 LOC128092248
QRFP ENSG00000236658 FIBCD1 AL157938.4 PLPP7 SNORD62A UCK1 PRRT1B NTNG2 SETX CFAP77 BARHL1 GTF3C4 DDX31 AK8 SPACA9 TSC1 GFI1B MIR548AW RALGDS SURF6 SURF4 STKLD1 REXO4 SLC2A6
FAM163B SARDH VAV2 BRD3OS BRD3 WDR5 ENSG00000273249 RXRA MIR4669 PPP1R26 MRPS2 PIERCE1 KCNT1 CAMSAP1 ENSG00000238058 UBAC1 NACC2 LINC02846 TMEM250 LHX3 QSOX2 DNLZ SNAPC4 INPP5E EGFL7
DIPK1B LCN6 MIR6722 TMEM141 ENSG00000272896 MIR4292 PHPT1 ENSG00000148362 CLIC3 ABCA2 LINC02908 NPDC1 AL807752.3 DPP7 GRIN1 MIR3621 TPRN TMEM203 NDOR1 CIMIP2A NELFB TOR4A NRARP EXD3 NOXA1
ENTPD8 NSMF PNPLA7 MRPL41 DPH7 ZMYND19 ARRDC1 ENSG00000283411 EHMT1 ARRDC1-AS1 CACNA1B ENSG00000290588 PLCXD1 ENSG00000169093 AKAP17A CD99P1 MIR6089 LINC03112 CD99 TBL1X MSL3 ENSG00000282840 FRMPD4 PRPS2 GPM6B
GEMIN8 MOSPD2 FANCB CLTRN ENSG00000285602 CA5BP1 CA5B AP1S2 CTPS2 SYAP1 RBBP7 REPS2 RAI2 SCML2 CDKL5 MAP3K15 SH3KBP1 BCLAF3 MAP7D2 EIF1AX RPS6KA3 SMS CXorf58 APOO KLHL15
EIF2S3 ZFX ZFX-AS1 PDK3 POLA1 GK TAB3 LANCL3 DYNLT3 AL121578.3 SRPX RPGR AL592164.2 BCOR ATP6AP2 CXorf38 MED14 ENSG00000234636 USP9X ENSG00000223714 DDX3X CASK MAOA FUNDC1 KDM6A
ENSG00000231566 KRABD4 CHST7 JADE3 CDK16 ZNF41 ENSG00000196741 SYN1 ELK1 UXT UXT-AS1 PORCN PORCN-DT EBP ENSG00000286268 TBC1D25 RBM3 AC115618.1 WAS SUV39H1 SLC35A2 PIM2 KCND1 GRIPAP1 TFE3
PRAF2 WDR45 ENSG00000288053 ENSG00000289245 MAGIX PLP2 PRICKLE3 SYP PPP1R3F ENSG00000286181 ENSG00000290184 USP27X-DT USP27X CLCN5 NUDT11 MAGED1 GPR173 TSPYL2 SMC1A RIBC1 HUWE1 PHF8 FAM120C WNK3 MAGED2
VCF2 USP51 ENSG00000288739 ZXDB ZXDA SPIN4 AMER1 AL356317.2 ZC3H12B ZC4H2 OPHN1 EDA IGBP1 DLG3 DLG3-AS1 SNX12 FOXO4 ZMYM3 NONO LOC100129291 NHSL2 ATRX PGK1 ATP7A ENSG00000248503
TAF9B RPS6KA6 ZNF711 SATL1 FAM133A NAP1L3 SYTL4 CENPI ARMCX2 TMSB15A GPRASP1 GPRASP2 ARMCX5-GPRASP2 BEX1 BEX4 BEX3 TCEAL3 RAB9B ENSG00000288597 TMSB15B ENSG00000231728 ZCCHC18 FAM199X RNF128 TBC1D8B
MORC4 FRMPD3 PRPS1 ENSG00000289923 TSC22D3 NCBP2L MID2 PSMD10 ATG4A IRS4 ENSG00000237863 TMEM164 AMMECR1 DANT2 WDR44 DOCK11 IL13RA1 LONRF3 PGRMC1 UBE2A NKRF ENSG00000289864 SEPTIN6 ENSG00000279601 SOWAHD
RPL39 LOC107985694 UPF3B ZBTB33 TMEM255A CUL4B C1GALT1C1 CHCHD2P1 XIAP STAG2 ENSG00000232412 APLN ZDHHC9 ENSG00000235189 ZNF280C SLC25A14 ENSG00000274775 ENSG00000290740 ENOX2 RAP2C RAP2C-AS1 MBNL3 HS6ST2 GPC4 CCDC160
PHF6 LINC00629 RTL8B RTL8A SMIM10L2A MAP7D3 HTATSF1 ARHGEF6 FGF13 ATP11C HAPSTR2 SOX3 FMR1 FMR1-AS1 ENSG00000274086 EOLA1 EOLA1-DT TMEM185A MTM1 MTMR1 CD99L2 HMGB3 ENSG00000063587 ENSG00000224963 HAUS7
ATP2B3 ENSG00000260081 CCNQ DUSP9 SLC6A8 ABCD1 BCAP31 SRPK3 IDH3G SSR4 PDZD4 L1CAM ENSG00000284987 HCFC1 TMEM187 MECP2 DNASE1L1 TAFAZZIN GDI1 FAM50A PLXNA3 LAGE3 UBL4A IKBKG FUNDC2
CMC4 BRCC3 MTCP1 SPRY3 TMLHE VAMP7

Transcription factor: GLIS2 (GLIS family zinc finger 2)
